Organism: Danio rerio
Source: Alliance of Genome Resources disease annotations
Evidence codes: IEA electronic annotation; TAS traceable author statement

Associated genes (1):
- ints1 (integrator complex subunit 1): implicated, TAS (s4002b) PMID:30622326 | implicated via orthology, IEA based on INTS1 (Hsa)

Disease: neurodevelopmental disorder with cataracts, poor growth, and dysmorphic facies
A syndrome that is characterized by impaired intellectual development with absent language and short stature and that has material basis in homozygous mutation in the INTS1 gene on chromosome 7p22.
Identifier: DOID:0070346
Synonyms: INTS1-RELATED CONDITION; NDCAGF
Parent terms: is a syndrome; is a cataract; is a Facies; is a Neurodevelopmental Disorders; is a Growth Disorders
